organofluorine metabolic process
Bos taurus, Gene Ontology annotations

The chemical reactions and pathways involving organofluorine compounds, as carried out by individual cells.

Identifier: GO:0090346
Parent terms: is a organohalogen metabolic process
Aspect: biological process
Evidence codes: IEA electronic annotation

Genes annotated directly (1):
- POR (cytochrome p450 oxidoreductase): involved in, IEA
